Organism: Candida tropicalis MYA-3404
Source: Gene Ontology annotations
Aspect: molecular function
Evidence codes: IEA electronic annotation

Genes annotated directly (1):
- CTRG_01094: enables, IEA

GO term: tRNA threonylcarbamoyladenosine dehydratase activity
Catalysis of the ATP-dependent dehydration of t6A to form cyclic t6A.
Identifier: GO:0061503
Parent terms: is a hydro-lyase activity; is a catalytic activity, acting on a tRNA
